Phenotype: small olfactory bulb
Species: Mus musculus
Database: Mouse Genome Informatics, Mammalian Phenotype annotations of single-gene genotypes
Description: reduced size of the forebrain region that coordinates neuronal signaling involved in the perception of smell; it receives input from the sensory neurons and outputs to the olfactory cortex
Identifier: MP:0002741
Synonyms: decreased olfactory bulb size; reduced olfactory bulb size
Parent terms: is a abnormal olfactory bulb morphology
Child terms with annotated genes: olfactory bulb hypoplasia (9)

Genes whose perturbation gives this phenotype (45):
- Arx (aristaless related homeobox): Arx<tm1Kki>/Y PMID:12379852; Arx<tm2Kki>/Y PMID:19605412
- Ccdc39 (coiled-coil domain containing 39): Ccdc39<prh>/Ccdc39<prh> PMID:29317443
- Ccdc88a (coiled coil domain containing 88A): Ccdc88a<tm1Mat>/Ccdc88a<tm1Mat> PMID:21632933
- Cdk5rap2 (CDK5 regulatory subunit associated protein 2): Cdk5rap2<an>/Cdk5rap2<an> PMID:20460369
- Chd7 (chromodomain helicase DNA binding protein 7): Chd7<Whi>/Chd7<+> PMID:19809474; Chd7<Coa1>/Chd7<+> PMID:22658483
- Chmp1a (charged multivesicular body protein 1A): Chmp1a<Gt(XC472)Byg>/Chmp1a<Gt(XC472)Byg> PMID:30044992
- Cit (citron): Cit<tm1Fdc>/Cit<tm1Fdc> PMID:11086988
- Cnga2 (cyclic nucleotide gated channel alpha 2): Cnga2<tm1Gvr>/Y PMID:10531436
- Ctnnb1 (catenin beta 1): Ctnnb1<Bfc>/Ctnnb1<+> PMID:24614104
- Cul3 (cullin 3): Cul3<em1Limi>/Cul3<+> PMID:33727673
- Dlx5 (distal-less homeobox 5): Dlx5<tm1Jlr>/Dlx5<tm1Jlr> PMID:12533617
- Dmrta2 (doublesex and mab-3 related transcription factor like family A2): Dmrta2<tm1.2Fuma>/Dmrta2<tm1.2Fuma> PMID:23056351; Dmrta2<tm1Ejbd>/Dmrta2<tm1Ejbd> PMID:22923088
- Dscam (DS cell adhesion molecule): Dscam<del17>/Dscam<del17> PMID:21904980
- Ebf2 (early B cell factor 2): Ebf2<tm1Reed>/Ebf2<tm1Reed> PMID:14993187
- Ebf3 (early B cell factor 3): Ebf3<tm1Reed>/Ebf3<tm1Reed> PMID:14993187
- Emx2 (empty spiracles homeobox 2): Emx2<tm1Pgr>/Emx2<tm1Pgr> PMID:9012509
- Fezf1 (Fez family zinc finger 1): Fezf1<tm1Hibi>/Fezf1<tm1Hibi> PMID:16540508; Fezf1<tm1Taku>/Fezf1<tm1Taku> PMID:19479999
- Foxg1 (forkhead box G1): Foxg1<tm1M>/Foxg1<tm1M> PMID:7605629
- Foxj1 (forkhead box J1): Foxj1<tm1Slb>/Foxj1<tm1Slb> PMID:19906869
- Hcn4 (hyperpolarization-activated, cyclic nucleotide-gated K+ 4): Hcn4<tm1Nnka>/Hcn4<+> PMID:23318872
- Hydin (HYDIN, axonemal central pair apparatus protein): Hydin<hy3>/Hydin<hy3> PMID:18250199
- Id2 (inhibitor of DNA binding 2): Id2<tm1Mcha>/Id2<tm1Mcha> PMID:19109490
- Kat6b (K(lysine) acetyltransferase 6B): Kat6b<Gt(pKC199)1Pgr>/Kat6b<Gt(pKC199)1Pgr> PMID:10821753
- Kif14 (kinesin family member 14): Kif14<lag>/Kif14<lag> PMID:23308235
- Klf7 (Kruppel-like transcription factor 7 (ubiquitous)): Klf7<tm1Rmz>/Klf7<tm1Rmz> PMID:15964824
- Lrp2 (low density lipoprotein receptor-related protein 2): Lrp2<27SH>/Lrp2<27SH> PMID:22555591
- Matcap1 (microtubule associated tyrosine carboxypeptidase 1): Matcap1<em1Nki>/Matcap1<em1Nki> PMID:35482892
- Ncam1 (neural cell adhesion molecule 1): Ncam1<tm1Cgn>/Ncam1<tm1Cgn> PMID:8107803; Ncam1<tm1Mag>/Ncam1<tm1Mag> PMID:8274281; Ncam1<tm1Klc>/Ncam1<tm1Klc> PMID:9482932
- Nek1 (NIMA (never in mitosis gene a)-related expressed kinase 1): Nek1<kat>/Nek1<kat> PMID:9070925; Nek1<kat-2J>/Nek1<kat-2J> PMID:9070925
- Nr2e1 (nuclear receptor subfamily 2, group E, member 1): Nr2e1<tm1Gsc>/Nr2e1<tm1Gsc> PMID:9394001; Nr2e1<frc>/Nr2e1<frc> PMID:22290436
- Omp (olfactory marker protein): Omp<tm1Flm>/Omp<tm1Flm> PMID:8790421
- Prok2 (prokineticin 2): Prok2<tm1Qyz>/Prok2<tm1Qyz> PMID:15976302
- Prokr2 (prokineticin receptor 2): Prokr2<tm1Api>/Prokr2<tm1Api> PMID:16537498
- Ptprs (protein tyrosine phosphatase receptor type S): Ptprs<tm1Mtr>/Ptprs<tm1Mtr> PMID:10080192
- Ranbp1 (RAN binding protein 1): Ranbp1<Gt(S17-6E1)1.1Sor>/Ranbp1<Gt(S17-6E1)1.1Sor> PMID:25452572
- Rora (RAR-related orphan receptor alpha): Rora<sg>/Rora<sg> PMID:10321020
- Rpgrip1l (Rpgrip1-like): Rpgrip1l<tm1Urt>/Rpgrip1l<tm1Urt> PMID:17558409
- Sema3a (sema domain, immunoglobulin domain (Ig), short basic domain, secreted, (semaphorin) 3A): Sema3a<tm1.1Tyag>/Sema3a<tm1.1Tyag> PMID:12598627
- Shh (sonic hedgehog signaling molecule): Shh<tm1.1Rseg>/Shh<tm1.1Rseg> PMID:19287388; Shh<tm1Amc>/Shh<tm1.1Rseg> PMID:19287388
- Sox11 (SRY (sex determining region Y)-box 11): Sox11<tm1.2Llei>/Sox11<tm1.2Llei> PMID:23483698
- Svbp (small vasohibin binding protein): Svbp<em1Mjom>/Svbp<em1Mjom> PMID:35482892
- Top2b (topoisomerase (DNA) II beta): Top2b<tm2.1Jcw>/Top2b<tm2.1Jcw> PMID:12773624
- Tubb2b (tubulin, beta 2B class IIB): Tubb2b<brdp>/Tubb2b<brdp> PMID:21515572; Tubb2b<brdp>/Tubb2b<brdp> PMID:23727838
- Wdfy3 (WD repeat and FYVE domain containing 3): Wdfy3<disc>/Wdfy3<disc> PMID:25198012
- Zfp423 (zinc finger protein 423): Zfp423<tm1Reed>/Zfp423<tm1Reed> PMID:17521568

Further genes annotated to more specific terms (7):
Arb2a Hesx1 Kifbp Nosip Sh2d3c Tbr1 Wdr11
